NBN (nibrin) (part 2 of 2)
Homo sapiens, GTRD 20.06

Method: at least one ChIP-seq meta-cluster of the factor in the promoter, -1000 to +100 bp from the transcription start site

Bound genes, continued:
KIF13B, KIF15, KIF18B, KIF1B, KIF23, KIF2A, KIFBP, KIRREL2, KLC1, KLC4, KLF16, KLHDC10, KLHDC4, KLHDC8B, KLHDC9, KLHL20, KLHL21, KLHL22, KLHL26, KLHL32, KLHL6, KLHL7, KLK1, KLK2, KLK8,
KMT2A, KMT2D, KMT5B, KPNA2, KPNA4, KPNB1, KPNB1-DT, KPTN, KRABD3, KRCC1, KREMEN2, KRIT1, KRR1, KRT18, KRT28, KRT7, KRT8, KTN1, KXD1, KYAT1, L3HYPDH, L3MBTL1, LACTB, LACTB2, LAGE3,
LAMC1, LAMP1, LAMTOR4, LANCL2, LANCL3, LAP3, LAPTM4A, LAPTM4B, LARP1, LARP7, LARS1, LASP1, LATS1, LBH, LCN10, LCN15, LCN8, LCORL, LCP1, LDAH, LDLR, LEMD2, LEPROTL1, LERFS, LETM2,
LFNG, LGI4, LHX6, LIAS, LIG4, LIMD1, LIMS1, LIN52, LIN54, LINC00240, LINC00426, LINC00427, LINC00489, LINC00635, LINC00667, LINC00680, LINC00689, LINC00853, LINC00869, LINC00886, LINC00926, LINC00933, LINC00957, LINC01003, LINC01091,
LINC01128, LINC01132, LINC01134, LINC01140, LINC01145, LINC01258, LINC01270, LINC01347, LINC01348, LINC01366, LINC01409, LINC01480, LINC01547, LINC01585, LINC01929, LINC01970, LINC02090, LINC02168, LINC02202, LINC02268, LINC02453, LINC02482, LINC02608, LINC02609, LINC02684,
LINC02702, LINC02777, LINC02898, LINC02901, LINC03011, LINC03100, LINC03234, LINS1, LIPT2-AS1, LIX1L-AS1, LLGL2, LMAN2, LMBR1, LMF2, LMNA, LMNB2, LMO4, LMTK2, LNC-LBCS, LNCMB1, LOC100288637, LOC100422399, LOC100506235, LOC100996437, LOC101927018,
LOC101927344, LOC101927702, LOC101928053, LOC101929609, LOC101929662, LOC102723701, LOC105369167, LOC105370532, LOC105370777, LOC105372430, LOC105372480, LOC105373496, LOC105376060, LOC105379327, LOC107984948, LOC124900265, LOC124900339, LOC124900372, LOC124900430, LOC124900516, LOC124901355, LOC124902860, LOC124903031, LOC124903372, LOC124904039,
LOC124904542, LOC124904631, LOC124904890, LOC124904917, LOC124909376, LOC127814295, LOC283683, LONRF1, LOXL3, LPGAT1-AS1, LPIN2, LRATD2, LRBA, LRIG2, LRP2BP, LRP3, LRP6, LRR1, LRRC14, LRRC20, LRRC36, LRRC37B, LRRC41, LRRC47, LRRC4C,
LRRC51, LRRC57, LRRC59, LRRC71, LRRC8A, LRRC8C, LRRFIP2, LRWD1, LSG1, LSM4, LSM5, LSP1, LSP1P4, LSR, LTA4H, LTBP3, LTBP4, LUC7L3, LUZP1, LY75, LY75-CD302, LY9, LYAR, LYL1, LYN,
LYRM1, LYRM2, LYRM4, LYSET, LYSMD1, LYSMD4, LZIC, MACF1, MACO1, MAD1L1, MADCAM1, MADD, MAFF, MAFG, MAGEB2, MAGIX, MAGOH, MAGOH-DT, MAGOHB, MAIP1, MALAT1, MALSU1, MALT1, MAN2A2, MAN2C1,
MAOA, MAP1A, MAP1LC3A, MAP1LC3B, MAP2K1, MAP2K2, MAP2K4P1, MAP3K13, MAP3K5, MAP3K7, MAP4K2, MAP7D1, MAP9, MAPK1, MAPK10, MAPK14, MAPK1IP1L, MAPK6, MAPK8, MAPK8IP3, MAPK9, MAPK9-DT, MAPKAP1, MAPKAPK3, MAPKAPK5,
MAPKAPK5-AS1, MAPKBP1, MAPRE2, MARCHF5, MARCHF6, MARCHF6-DT, MARCHF7, MARCHF9, MARCKS, MARK4, MASTL, MAT2B, MATCAP1, MATN1, MATN1-AS1, MAX, MAZ, MBD1, MBD5, MBNL1, MBOAT2, MBOAT7, MBTD1, MBTPS2, MC5R,
MCAM, MCEE, MCFD2, MCL1, MCM10, MCM2, MCM4, MCM5, MCM7, MCM8, MCM8-AS1, MCM9, MCOLN1, MCRIP2, MCUB, MDGA1, MDH1, MDM2, MDM4, MEAF6, MECOM, MED15, MED17, MED18, MED20,
MED22, MED23, MED27, MED29, MED30, MED6, MED8, MED9, MEF2A, MEF2C, MEGF11, MEGF8, MEIS2, MELTF-AS1, MEMO1, MEPCE, Metazoa_SRP, METTL15, METTL18, METTL21A, METTL23, METTL25, METTL25B, METTL26, METTL2A,
METTL3, METTL8, MEX3C, MFAP1, MFHAS1, MFN1, MFN2, MFSD11, MFSD8, MGAT1, MGAT4B, MGLL, MGME1, MIA3, MIB1, MICAL3, MIDEAS, MIF, MIMS1, MINCR, MINDY1, MIR1207, MIR1284, MIR1302-3, MIR142HG,
MIR153-1, MIR1538, MIR3142HG, MIR3143, MIR3155A, MIR3189, MIR3613, MIR3665, MIR3680-1, MIR3681HG, MIR378D2HG, MIR3913-1, MIR4425, MIR4453HG, MIR4477A, MIR4500HG, MIR4521, MIR4522, MIR4530, MIR4638, MIR4672, MIR4674, MIR4706, MIR4727, MIR4729,
MIR4733, MIR4733HG, MIR4757, MIR4766, MIR4999, MIR5087, MIR5188, MIR548AW, MIR616, MIR6821, MIR7-3, MIR7-3HG, MIR7974, MIR933, MIS12, MIS18A, MIS18BP1, MISFA, MITD1, MKRN1, MLEC, MLF1, MLF1-DT, MLF2, MLLT1,
MLLT10, MLX, MLXIP, MMADHC, MMP11, MNAT1, MNMIP1, MNT, MNX1, MOB3A, MOGAT2, MOGS, MORC2, MORC2-AS1, MORF4L1, MOSMO, MOSPD3, MOV10, MPHOSPH10, MPHOSPH9, MPLKIP, MPND, MPPE1, MPRIP, MPZL3,
MRM3, MRNIP, MRNIP-DT, MRO, MRPL1, MRPL13, MRPL21, MRPL22, MRPL3, MRPL30, MRPL33, MRPL35, MRPL36, MRPL38, MRPL39, MRPL4, MRPL40, MRPL44, MRPL46, MRPL47, MRPL48, MRPL49, MRPL51, MRPL52, MRPL54,
MRPL55, MRPL57P7, MRPL58, MRPS11, MRPS14, MRPS15, MRPS23, MRPS24, MRPS26, MRPS28, MRPS31, MRPS33, MRPS34, MRPS7, MRRF, MRTFA, MRTO4, MS4A1, MSANTD2, MSANTD2-AS1, MSL1, MSL3, MSLNL, MSMP, MTA1,
MTAP, MTBP, MTCO3P12, MTCP1, MTERF2, MTF1, MTF2, MTHFD2L, MTHFSD, MTIF2, MTLN, MTMR14, MTMR9, MTND1P15, MTND5P11, MTRFR, MTURN, MUC12-AS1, MUL1, MVK, MX2, MXI1, MYC, MYCBP2, MYCL,
MYH11, MYH9, MYL4, MYL5, MYL6, MYL6B-AS1, MYLIP, MYO15A, MYO18A, MYO18B, MYO19, MYO1D, MYO9A, MYO9B, MYRIP, N4BP1, N4BP2, NAA25, NAA80, NAB1, NABP1, NADK, NADK2, NAE1, NAF1,
NAGK, NALT1, NAPEPLD, NAPSA, NARS1, NASP, NAT10, NAT9, NBN, NBPF11, NBPF12, NBPF19, NBR1, NBR2, NCAPD2, NCAPD3, NCAPG2, NCAPH, NCAPH2, NCBP1, NCDN, NCF2, NCKAP1, NCKAP5L, NCOA7,
NCR3, NCSTN, NDRG2, NDST2, NDUFA12, NDUFA13, NDUFA2, NDUFA5P3, NDUFAB1, NDUFAF1, NDUFAF6, NDUFAF8, NDUFB1, NDUFB2, NDUFB3, NDUFB5, NDUFB7, NDUFS3, NDUFS4, NDUFS7, NDUFS8, NDUFV2, NDUFV2-AS1, NEAT1, NECAB3,
NECAP2, NEDD1, NEDD8, NEDD8-MDP1, NEIL1, NEK1, NEK10, NEK4, NELFA, NELFE, NEMF, NET1, NEURL2, NF1, NFAT5, NFATC4, NFE2, NFE2L1, NFE2L1-DT, NFE2L2, NFE4, NFIC, NFIX, NFKB1, NFKB2,
NFKBIA, NFKBID, NFKBIE, NFRKB, NFS1, NFX1, NFYC, NHERF1, NHLRC2, NHLRC3, NHP2, NICN1, NIN, NIP7, NIPA1, NIPA2, NIPBL, NIPSNAP1, NIPSNAP2, NIT2, NKAPP1, NKG7, NKIRAS1, NLN, NLRP7,
NLRX1, NMB, NME1, NME1-NME2, NME2, NME6, NMNAT1, NMT2, NOC4L, NOCT, NOL12, NOL3, NOL4L, NOL8, NOL9, NOLC1, NOMO1, NOP2, NOP35P1, NOP53, NOP58, NOP9, NOS3, NOSIP, NOTCH1,
NOTCH2NLA, NOXA1, NPDC1, NPEPPS, NPHP1, NPHP3, NPHP3-ACAD11, NPHP4, NPL, NPLOC4, NPM3, NQO1, NQO1-DT, NR1D2, NR1H2, NR2C1, NR2C2, NR2F2, NR2F6, NR3C1, NR4A1, NR4A2, NR5A1, NR6A1, NRBF2,
NREP, NRL, NRSN2, NRSN2-AS1, NRXN2, NSA2, NSD1, NSD2, NSD3, NSG2, NSL1, NSMAF, NSMCE1, NSMCE1-DT, NSMCE2, NSMCE3, NSUN2, NSUN6, NT5C3A, NT5C3B, NT5DC2, NTRK1, NUBP1, NUBP2, NUBPL,
NUCKS1, NUDT18, NUDT22, NUDT3, NUDT9, NUF2, NUFIP1, NUFIP2, NUMA1, NUP133, NUP153, NUP155, NUP160, NUP210, NUP42, NUP58, NUP98, NUS1, NUTF2, NUTM2A-AS1, NVL, NXT1, NXT2, OAZ2, OBSL1,
OCIAD1, ODAD3, ODC1, ODR4, OGA, OGDH, OGFOD2, OLA1, OMA1, OPA3, OR51B2, ORC1, ORC2, ORC4, ORMDL3, OSBP, OSBP2, OSBPL7, OSBPL9, OSER1, OSER1-DT, OSGIN1, OST4, OTUB1, OTUB2,
OTUD4, OTUD5, OXNAD1, OXSR1, P2RX5, P3H1, P3H3, P4HTM, PA2G4, PABIR3, PABPC1, PABPC4, PACRGL, PADI2, PAFAH2, PAH, PAIP2, PAK1, PAK1IP1, PAK4, PALM2, PALM2AKAP2, PAOX, PAQR4, PARGP1,
PARL, PARN, PARP10, PARP12, PARP14, PARP2, PARP6, PARVB, PATL1, PATL1-DT, PATZ1, PAXBP1, PBLD, PBRM1, PBX2, PBX3, PCBP1-AS1, PCBP2, PCDH15, PCDHGA11, PCF11, PCGF1, PCGF3, PCGF3-AS1, PCID2,
PCLAF, PCNP, PCNX2, PCOLCE, PCOLCE-AS1, PCSK4, PCSK7, PCYOX1, PCYOX1L, PCYT1A, PDCD10, PDCD6IP, PDCD7, PDE2A, PDE4A, PDE4DIPP6, PDE6D, PDGFC, PDGFRB, PDHA1, PDK1, PDP1, PDS5A, PDS5B, PDXK,
PDXP, PDXP-DT, PDZD11, PDZD2, PDZD9, PEAK1, PECR, PEF1, PEMT, PER1, PEX1, PEX11A, PEX14, PEX3, PEX39, PFAS, PFKFB3, PFKM, PFKP, PGAP1, PGAP2, PGBD2, PGBD4, PGK1, PGM5P2,
PHC1, PHF1, PHF12, PHF20, PHF21A, PHF23, PHF5A, PHF7, PHF8, PHIP, PHKG2, PHLDB1, PHLPP1, PHRF1, PIDD1, PIGB, PIGBOS1, PIGC, PIGG, PIGL, PIK3AP1, PIK3C2B, PIK3CA, PIK3CA-DT, PIK3R1,
PIK3R3, PIK3R4, PIN1, PIN1-DT, PINX1, PIP4K2B, PIP5K1C, PIPOX, PISD, PITHD1, PITPNM1, PITRM1, PITX1, PIWIL4, PJA1, PJA2, PKD2L2, PKIA, PKLR, PKM, PKMYT1, PKNOX1, PKP4, PLA2G6, PLAA,
PLAC9, PLBD2, PLCD3, PLCXD1, PLCXD2, PLEKHA8, PLEKHB2, PLEKHF1, PLEKHG1, PLEKHG2, PLEKHH3, PLEKHJ1, PLEKHM3, PLEKHO2, PLIN3, PLPP6, PLTP, PLXDC1, PLXNA3, PLXNC1, PLXND1, PMF1, PMF1-BGLAP, PNKD, PNKP,
PNMA8C, PNOC, PNPLA1, PNPLA4, PNPT1, PNRC1, PNRC1-DT, POFUT3, POFUT4, POGLUT3, POLA1, POLB, POLD3, POLD4, POLDIP2, POLDIP3, POLE3, POLG, POLG-DT, POLH, POLK, POLR1A, POLR1E, POLR1F, POLR1H,
POLR1HASP, POLR2C, POLR2H, POLR2J, POLR2J4, POLR2K, POLR3A, POLR3B, POLR3C, POLR3E, POM121, POMP, PON2, POP4, POR, POT1, PPA1, PPA2, PPAN, PPAN-P2RY11, PPARGC1B, PPFIA1, PPFIA3, PPFIA4, PPFIBP1,
PPIA, PPIH, PPIL2, PPIL4, PPM1A, PPM1D, PPM1F, PPM1H, PPM1L, PPP1CC, PPP1R12A, PPP1R12A-AS1, PPP1R12C, PPP1R15A, PPP1R18, PPP1R1C, PPP1R2, PPP1R3D, PPP1R3E, PPP1R3F, PPP1R9B, PPP2CA, PPP2CB, PPP2R1B, PPP2R3B,
PPP2R5A, PPP2R5C, PPP3CA, PPP3CB, PPP3CB-AS1, PPP3R1, PPP4C, PPP4R2, PPP4R3A, PPP4R3B, PPP4R3B-DT, PPP5D1P, PPP6C, PPP6R1, PPP6R3, PPT2, PPT2-EGFL8, PPWD1, PRAME, PRAME-AS, PRC1, PRCP, PRDM8, PRECSIT, PRELID1,
PRELID3BP4, PREP, PREX2, PRH1, PRH1-PRR4, PRKACA, PRKAG1, PRKAR1A, PRKCE, PRKCSH, PRKDC, PRMT3, PRMT9, PRO1804, PROB1, PROSER1, PROSER2-AS1, PRPF3, PRPF31, PRPF38A, PRPF40A, PRPSAP1, PRR11, PRR12, PRR15,
PRR3, PRR4, PRRC2A, PRRG2, PRRT1, PRSS16, PRTFDC1, PRUNE1, PSD2-AS1, PSD4, PSIP1, PSMA4, PSMA7, PSMB6, PSMB7, PSMC2, PSMC3, PSMC3IP, PSMD11, PSMD12, PSMD13, PSMD3, PSME2, PSME3, PSME3IP1,
PSMF1, PSMG3, PSMG3-AS1, PSORS1C1, PSPH, PSTK, PTCH1, PTK2B, PTMA, PTMS, PTP4A1, PTPA, PTPN1, PTPN11, PTPN12, PTPN13, PTPN18, PTPN22, PTPN4, PTPN6, PTPN7, PTPRA, PTPRG-AS1, PTPRM, PTRH1,
PUM1, PUM3, PURB, PUS1, PUSL1, PXN-AS1, PXYLP1, PYM1, PYROXD2, QSER1, QTRT2, R3HCC1, R3HDM2, R3HDM2-DT, R3HDM4, RAB11A, RAB11B, RAB11B-AS1, RAB11FIP1, RAB11FIP3, RAB14, RAB18, RAB24, RAB26, RAB27A,
RAB28, RAB29, RAB2B, RAB37, RAB3IL1, RAB4B, RAB5B, RAB5IF, RAB7A, RABAC1, RABEP1, RABEP2, RABGAP1L, RABGEF1, RABL2B, RABL6, RAC1, RAD1, RAD23A, RAD51, RAD51AP1, RAD51C, RAD52, RAD9A, RADIL,
RAE1, RALBP1, RALGAPA1, RALGDS, RANBP1, RANBP10, RANBP2, RANBP6, RAP1B, RAP2C-AS1, RAPGEF1, RARA, RARG, RASAL2, RASAL2-AS1, RASGRF1, RASGRP1, RASGRP3, RASSF1, RASSF2, RB1CC1, RBFA, RBKS, RBL1, RBM15B,
RBM17, RBM18, RBM26, RBM26-AS1, RBM28, RBM42, RBM45, RBM48, RBM8A, RBMS2, RBMS3, RBMS3-AS3, RBMXL1, RBPJ, RBSN, RC3H1, RC3H1-DT, RCC1L, RCCD1, RCHY1, RCL1, RCOR1, RCOR3, RDH10-AS1, RDH13,
RDM1P5, RECQL5, REEP6, REL, REL-DT, RELB, RELL1, RELT, REPIN1, REPS1, RERE, RERG, RESF1, REV3L, REXO4, RFC1, RFC3, RFFL, RFT1, RFTN1, RFX1, RFX2, RFX3, RFXANK, RGCC,
RGL2, RGMB, RGMB-AS1, RGPD8, RGS12, RGS14, RGS2, RGS20, RGS3, RGS5, RGS9, RHAG, RHBDD3, RHBDF1, RHBDF2, RHCE, RHOBTB3, RHOC, RHOG, RHOH, RHOQ, RHOT1, RHOV, RIBC1, RILP,
RIMBP3, RIMS3, RINL, RIOX1, RIPOR1, RITA1, RLF, RMC1, RMDN2, RMDN3, RMI1, RMI2, RMP24, RN7SK, RN7SKP114, RN7SKP175, RN7SKP9, RN7SL1, RN7SL172P, RN7SL181P, RN7SL2, RN7SL253P, RN7SL3, RN7SL328P, RN7SL346P,
RN7SL38P, RN7SL471P, RN7SL525P, RN7SL672P, RN7SL692P, RN7SL824P, RNA5S12, RNA5S17, RNA5SP152, RNA5SP155, RNA5SP243, RNA5SP283, RNA5SP324, RNASE11, RNASE4, RNASEH2C, RNASEK, RNASEK-C17orf49, RNF10, RNF111, RNF115, RNF139, RNF139-DT, RNF14, RNF141,
RNF145, RNF166, RNF168, RNF185, RNF187, RNF19A, RNF207, RNF214, RNF215, RNF216, RNF220, RNF31, RNF38, RNF43, RNF44, RNF7, RNFT2, RNGTT, RNMT, RNPEP, RNPS1, RNU1-1, RNU11, RNU12, RNU2-17P,
RNU4-1, RNU4-2, RNU4ATAC, RNU5A-1, RNU5E-1, RNU5E-4P, RNU5E-6P, RNU5F-1, RNU6-1237P, RNU6-1262P, RNU6-611P, RNU6-643P, RNU6-777P, RNU6-797P, RNU6-826P, RNU6-859P, RNU7-1, RNU7-134P, RNU7-27P, RNVU1-14, RNVU1-21, RNVU1-22, RNVU1-26, RNVU1-28, RNVU1-3,
RNVU1-4, RNVU1-6, RO60, ROM1, ROMO1, RPA2, RPIA, RPL15, RPL17P2, RPL18, RPL22, RPL23AP21, RPL23AP82, RPL24, RPL26, RPL26L1, RPL26L1-AS1, RPL26P5, RPL27, RPL31, RPL31P29, RPL32P27, RPL34, RPL34-DT, RPL35A,
RPL36A, RPL36A-HNRNPH2, RPL36P10, RPL37, RPL38, RPL41, RPL5, RPL6, RPL7A, RPL9, RPLP0, RPLP2, RPN1, RPP14, RPPH1, RPRD1A, RPRD1B, RPS14, RPS15A, RPS19, RPS20, RPS20P28, RPS20P29, RPS25, RPS26,
RPS27AP4, RPS27L, RPS29, RPS3, RPS6, RPS6KB2, RPS7, RPS8, RPSAP31, RPTOR, RPUSD2, RRAGA, RRAGC, RRAGC-DT, RRAS, RRBP1, RRM1, RRM2B, RRN3, RRN3P3, RRP12, RRP15, RRP1B, RRS1, RRS1-DT,
RSF1, RSL1D1, RSPH4A, RSPRY1, RSRP1, RSU1, RTCA, RTEL1, RTEL1-TNFRSF6B, RTF1, RTKN, RTN4, RTTN, RUFY4, RUNX1T1, RUSC1, RUSC1-AS1, RUSC2, RUVBL1, RWDD1, RXRA, RXRB, RXYLT1, RYK, RYR1,
S100A11, S100PBP, S1PR2, SAC3D1, SACK1A, SACM1L, SAE1, SAILR, SALL2, SAMD14, SAP18, SAP30, SAP30-DT, SAP30BP, SAP30L, SAR1A, SARM1, SAXO2, SAXO5, SBNO1, SBNO1-AS1, SBNO2, SCAF11, SCAF8, SCAI,
SCAMP2, SCAP, SCAPER, SCARB1, SCARB2, SCARNA17, SCFD1, SCG3, SCIN, SCIRT, SCN1A, SCN9A, SCO2, SCRN2, SCUBE1-AS1, SCYL2, SCYL3, SDCBP2, SDE2, SDF2, SDHAF1, SDHAF2, SDHAF3, SDSL, SEC11A,
SEC11C, SEC14L1, SEC16A, SEC1P, SEC22B, SEC23A, SEC23B, SEC24D, SEC31A, SEC63, SECISBP2, SECISBP2L, SEH1L, SEL1L3, SELENOH, SELENOI, SELENOK, SELENOW, SELL, SEMA3B, SEMA4B, SEMA4D, SEMA4F, SEMA6A, SEMA7A,
SENP1, SEPHS1, SEPTIN1, SEPTIN2, SEPTIN6, SEPTIN7P13, SEPTIN7P2, SEPTIN7P9, SEPTIN8, SEPTIN9, SERHL, SERINC4, SERP1, SERPINB1, SERPINH1, SERPINI1, SESN1, SETD1A, SETD3, SETD5, SF3A2, SF3A3, SF3B1, SF3B2, SFI1,
SFT2D1, SFTA2, SFXN5, SGF29, SGMS1, SGSM1, SGSM3, SGTA, SH2B1, SH2B2, SH2D2A, SH3GL1, SH3GLB1, SH3YL1, SHB, SHC4, SHCBP1, SHF, SHISA5, SHOX2, SIAH2, SIGLEC6, SIK3, SIN3B, SINHCAF,
SIRAL2, SIRT1, SIRT3, SIVA1, SKIC2, SKIC8, SKIDA1, SKIL, SKP2, SLAIN1, SLC11A2, SLC12A2, SLC12A2-DT, SLC12A9, SLC14A2, SLC16A1, SLC16A5, SLC16A6, SLC17A7, SLC18B1, SLC20A1, SLC24A1, SLC25A12, SLC25A3, SLC25A32,
SLC25A33, SLC25A35, SLC25A36, SLC25A37, SLC25A51, SLC25A6, SLC26A11, SLC26A6, SLC27A1, SLC27A4, SLC29A1, SLC29A3, SLC2A1, SLC2A8, SLC30A1, SLC30A6, SLC30A6-DT, SLC30A9, SLC31A2, SLC35A2, SLC35B1, SLC35B2, SLC35D1, SLC35D4, SLC35E2B,
SLC35F5, SLC35H1, SLC36A1, SLC36A4, SLC37A2, SLC37A4, SLC38A12, SLC38A2, SLC38A6, SLC39A10, SLC39A7, SLC39A8, SLC40A1, SLC41A2, SLC43A3, SLC44A1, SLC45A4, SLC4A1AP, SLC4A2, SLC4A5, SLC50A1, SLC5A6, SLC60A1, SLC67A2, SLC71A3P,
SLC75A1, SLC7A6, SLC7A7, SLC8A2, SLC9A1, SLC9A5, SLC9A6, SLCO1A2, SLCO5A1, SLITRK5, SLTM, SLX9, SMAP2, SMARCA2, SMARCAL1, SMARCC2, SMARCD1, SMARCD2, SMC1A, SMC4, SMCHD1, SMG1, SMG1P1, SMG1P3, SMG1P5,
SMG6, SMG7, SMG7-AS1, SMG8, SMIM12, SMIM13, SMIM29, SMIM33, SMPD1, SMPD4, SMU1, SMURF2, SMYD5, SNAPC2, SNHG1, SNHG11, SNHG15, SNHG17, SNHG25, SNHG32, SNHG4, SNHG8, SNORA13, SNORA24, SNORA50C,
SNORA57, SNORD104, SNORD118, SNORD12C, SNORD15A, SNORD48, SNORD54, SNORD55, SNRK, SNRNP27, SNRNP35, SNRPB2, SNRPC, SNRPD3, SNRPG, SNTA1, SNUPN, SNX1, SNX10-AS1, SNX13, SNX15, SNX2, SNX25, SNX5, SOCS4,
SOCS5, SOCS7, SORBS1, SORBS3, SORT1, SOS2, SOX12, SOX6, SP1, SP140L, SP7, SPACA5, SPAG4, SPAG9, SPATA1, SPATA2, SPATA2L, SPATA4, SPATA7, SPATS2L, SPECC1, SPG21, SPHK1, SPHK2, SPIN2B,
SPINK13, SPINK4, SPINT2, SPNS1, SPOCD1, SPOP, SPRED1, SPRED2, SPRED3, SPRING1, SPRYD4, SPRYD7, SPSB3, SPTA1, SPTAN1, SPTLC1, SPTSSA, SPTY2D1, SQSTM1, SRA1, SRC, SRCAP, SRCAP-AS1, SRD5A1, SRD5A3-AS1,
SREBF1, SREBF2, SREK1IP1, SRF, SRFBP1, SRGAP3, SRP14, SRP14-DT, SRP19, SRP54, SRPRA, SRRD, SRRM1, SRRM2, SRRM2-AS1, SRRT, SRSF2, SRSF3, SRSF7, SRSF8, SS18, SS18L2, SSBP1, SSBP2, SSH1,
SSH2, SSNA1, SSPN-AS1, SSR4, SSR4P1, SSRP1, SSTR2, SSU72, SSU72-AS1, SSUH2, SSX2IP, ST13, ST18, ST3GAL5, ST3GAL6, ST6GAL1, ST8SIA4, STAG2, STAG3L1, STAG3L3, STAG3L5P, STAM2, STAP1, STAP2, STARD10,
STAT1, STAT3, STAT5A, STAT6, STAU1, STAU2, STEEP1, STIM2, STIM2-AS1, STK10, STK11IP, STK16, STK17A, STK17B, STK3, STK35, STK38L, STK4, STK4-DT, STMN3, STN1, STRADB, STRAP, STRIP1, STRN,
STT3B, STUB1, STUB1-DT, STX12, STX16, STX16-NPEPL1, STX18, STX18-AS1, STX1B, STX2, STX5, STX5-DT, STX6, STXBP3, STYX, SUB1, SUDS3, SUGCT, SUN2, SUPT3H, SUPT6H, SUPT7L, SURF1, SURF2, SUSD3,
SUSD4, SUZ12, SV2B, SVBP, SVIP, SWI5, SYAP1, SYCE3, SYMPK, SYNCRIP, SYNGAP1, SYNGR3, SYNGR4, SYS1, SYS1-DBNDD2, SYT11, SYT7, SYVN1, SZT2, TAB1, TAB2, TACO1, TADA1, TAF1, TAF10,
TAF11, TAF1D, TAF2, TAF4B, TAF5, TAF8, TAFA2, TAGLN2, TAL1, TAMM41, TAOK1, TARDBP, TARS1, TARS2, TAS1R1, TASOR, TATDN3, TBC1D10A, TBC1D10C, TBC1D13, TBC1D2, TBC1D22A, TBC1D25, TBC1D32, TBC1D4,
TBC1D8, TBC1D8-AS1, TBC1D9B, TBCC, TBCD, TBCK, TBK1, TBKBP1, TBL1X, TBL2, TBL3, TCAF1, TCAIM, TCF12, TCF25, TCF3, TCF4, TCHP, TCP11L2, TCTN1, TDP1, TEAD1, TEAD2, TECPR1, TEDC1,
TEDC2, TEDC2-AS1, TEFM, TENT5B, TEPSIN, TESMIN, TEX14, TEX2, TFAP4, TFCP2, TFDP1, TFE3, TFEB, TFIP11, TFIP11-DT, TFPT, TGFB1, TGFB3, TGFBR1, TGIF1, TGIF2, TGIF2-RAB5IF, TGM2, THADA, THAP1,
THAP6, THAP9, THAP9-AS1, THEM4, THEM6, THOC1, THOC2, THOC5, THOC7, THUMPD1, THUMPD3, THUMPD3-AS1, TIAL1, TIAM1, TIGD1, TIGD2, TIGD7, TIMM10B, TIMM13, TIMM17A, TIMM22, TIMM23, TIMM29, TIMM9, TIMP1,
TIPARP, TIPE1, TIPIN, TIPRL, TJP3, TLCD3B, TLCD5, TLK1, TM4SF19-AS1, TM9SF4, TMA16, TMBIM1, TMC6, TMCC2, TMCC3, TMCO4, TMED2, TMEM116, TMEM123, TMEM123-DT, TMEM128, TMEM130, TMEM138, TMEM144, TMEM160,
TMEM164, TMEM165, TMEM167B, TMEM18, TMEM182, TMEM184B, TMEM187, TMEM191A, TMEM198, TMEM198B, TMEM208, TMEM218, TMEM222, TMEM230, TMEM242, TMEM245, TMEM248, TMEM259, TMEM268, TMEM277P, TMEM30A-DT, TMEM35B, TMEM37, TMEM39A, TMEM41A,
TMEM41B, TMEM62, TMEM67, TMEM69, TMEM79, TMEM86A, TMEM87A, TMEM87B, TMEM8B, TMEM9, TMEM91, TMEM94, TMF1, TMSB10, TMTC3, TMUB1, TMUB2, TNFAIP1, TNFRSF10B, TNFRSF10C, TNFRSF13C, TNFRSF19, TNFRSF21, TNFRSF8, TNFSF4,
TNIP1, TNIP2, TNK2, TNKS2, TNKS2-DT, TNNT1, TNPO1, TNPO2, TNPO3, TNRC6C, TNS1, TOB2, TOMM22, TOMM40, TOMM40L, TOMM6, TONSL, TOP3B, TOR1A, TOR1AIP1, TOR1B, TOR4A, TOX2, TOX4, TP53,
TP53BP1, TP53BP2, TP53I13, TP53I3, TPI1P2, TPM3, TPM4, TPP1, TPR, TPRA1, TPT1, TRA2A, TRAF3IP2-AS1, TRAIP, TRAK2, TRAP1, TRAPPC1, TRAPPC2B, TRAPPC3, TRAPPC4, TRAPPC5, TRAPPC8, TRAPPC9, TRCR1, TRDMT1,
TREX2, TRG-AS1, TRGVB, TRIAP1, TRIB1, TRIB3, TRIM24, TRIM25, TRIM28, TRIM32, TRIM35, TRIM37, TRIM39, TRIM4, TRIM41, TRIM52, TRIM69, TRIP12, TRIP4, TRIP6, TRIQK, TRIR, TRIT1, TRMT10C, TRMT11,
TRMT112, TRMT2A, TRMT44, TRMT5, TRMT6, TRMT61B, TRNAU1AP, TRNT1, TRPC4AP, TRPS1, TRPT1, TRUB1, TRUB2, TSC1, TSC22D2, TSC22D4, TSEN34, TSEN54, TSFM, TSHZ2, TSKU, TSKU-AS1, TSLIG3B, TSNARE1, TSNAXIP1,
TSPAN10, TSPAN2, TSPAN31, TSPOAP1, TSPOAP1-AS1, TSPYL2, TSR1, TSSC4, TSSK2, TSSK3, TSSK6, TSTD2, TTC1, TTC13, TTC16, TTC19, TTC21B, TTC22, TTC27, TTC28, TTC39A, TTC5, TTC7A, TTI1, TTI2,
TTL, TTLL11, TTLL12, TTLL7, TTN, TUBA1A, TUBA1C, TUBA4A, TUBB2A, TUBB4B, TUBB8, TUBGCP5, TUBGCP6, TUT7, TVP23B, TWF2, TXLNB, TXN2, TXNDC11, TXNL1, TXNL4A, TYROBP, TYSND1, TYW3, TYW5,
U2AF2, U2SURP, U2SURP-AS1, U47924.2, UBA5, UBA52, UBAP1, UBAP2, UBB, UBC, UBE2B, UBE2D2, UBE2E2-DT, UBE2G1, UBE2G2, UBE2H, UBE2I, UBE2J2, UBE2M, UBE2O, UBE2Q2, UBE2Q2P1, UBE2Q2P12, UBE2Q2P13, UBE2Q2P6,
UBE2S, UBE2V1P4, UBE2Z, UBE3B, UBE4A, UBE4B, UBIAD1, UBN1, UBN2, UBOX5, UBQLN1, UBQLN1-AS1, UBQLN2, UBTD2, UBTF, UBXN1, UBXN2A, UBXN6, UCHL5, UCKL1, UCP2, UFSP1, UFSP2, UGGT1, UIMC1,
ULK3, ULK4, UMPS, UNC13D, UNC45A, UNC93B1, UPF1, UPP1, UPP2, UPRT, UQCC4, UQCC6, UQCRC1, UQCRC2, UQCRFS1, UQCRFS1-DT, UQCRH, UQCRQ, UROS, USB1, USE1, USP11, USP12, USP14, USP15,
USP17L24, USP2, USP2-AS1, USP20, USP22, USP28, USP30, USP32, USP35, USP36, USP37, USP42, USP47, USP48, USP51, USP53, USP54, USP8, USP9X, USPL1, UST, UTP18, UTP3, VAC14, VAMP2,
VAMP3, VAMP7, VANGL1, VAPA, VARS1, VARS2, VASP, VAV2, VCP, VDAC1P13, VDAC2, VDR, VEGFA, VEZF1, VILL, VMA12, VMP1, VOPP1, VPS13D, VPS18, VPS25, VPS26A, VPS26B, VPS33A, VPS33B,
VPS33B-DT, VPS37A, VPS37B, VPS37D, VPS39, VPS50, VPS51, VPS72, VRK1, VRTN, VSIG10L, VSTM4, VTI1A, VTN, VTRNA1-1, VTRNA1-2, VTRNA1-3, VWA8, VWA8-AS1, WAC, WARS2-AS1, WASF2, WASH3P, WASHC2C, WASHC2FP,
WASHC5, WASL, WDFY3, WDFY3-AS2, WDFY4, WDHD1, WDPCP, WDR1, WDR11, WDR11-DT, WDR18, WDR26, WDR33, WDR36, WDR38, WDR43, WDR53, WDR70, WDR82, WDR83, WDR83OS, WDR86-AS1, WDR93, WEE1, WEE2-AS1,
WFDC3, WHR1, WIPI2, WIZ, WNK1, WNT10A, WNT3, WRAP53, WSB1, WSB2, WWC3, WWOX, WWP1, WWP2, XKR6, XKR9, XPNPEP3, XPO1, XPO5, XPO6, XRCC2, XRCC5, XRN1, XRN2, XYLB,
YAF2, YARS1, YIF1B, YIPF2, YKT6, YLPM1, YME1L1, YPEL5, YRDC, YTHDC2, YTHDF1, YTHDF2, YTHDF3, YWHAB, YWHAG, YWHAH, YWHAZ, Y_RNA, Z82244.2, Z93241.1, Z98752.4, ZAR1L, ZBED11, ZBED5, ZBED5-AS1,
ZBED6, ZBED8L, ZBTB11, ZBTB12, ZBTB14, ZBTB17, ZBTB20, ZBTB21, ZBTB26, ZBTB34, ZBTB35, ZBTB37, ZBTB4, ZBTB44, ZBTB45, ZBTB49, ZBTB7B, ZBTB7C, ZC2HC1A, ZC3H15, ZC3H18, ZC3H3, ZC3H4, ZC3H6, ZC3HC1,
ZCCHC10, ZCCHC2, ZCCHC24, ZCCHC4, ZCCHC9, ZCWPW1, ZDHHC4, ZDHHC5, ZDHHC6, ZDHHC7, ZEB1, ZEB1-AS1, ZEB2, ZEB2-AS1, ZFAND2A, ZFAND2A-DT, ZFAND2B, ZFAND3, ZFAND3-DT, ZFAS1, ZFHX3, ZFP36, ZFP36L1, ZFP64, ZFPL1,
ZFYVE1, ZFYVE26, ZFYVE27, ZGRF1, ZKSCAN2, ZKSCAN3, ZKSCAN4, ZKSCAN5, ZKSCAN8, ZMIZ1, ZMIZ1-AS1, ZMIZ2, ZMYM2, ZMYM3, ZMYM4, ZMYM5, ZNF10, ZNF143, ZNF143-AS1, ZNF146, ZNF148, ZNF18, ZNF182, ZNF184, ZNF2,
ZNF200, ZNF212, ZNF213, ZNF213-AS1, ZNF217, ZNF227, ZNF23, ZNF253, ZNF266, ZNF268, ZNF274, ZNF280D, ZNF282, ZNF292, ZNF3, ZNF300, ZNF302, ZNF317, ZNF319, ZNF321P, ZNF335, ZNF34, ZNF341, ZNF341-AS1, ZNF358,
ZNF382, ZNF383, ZNF384, ZNF391, ZNF407, ZNF407-AS1, ZNF408, ZNF410, ZNF420, ZNF426, ZNF426-DT, ZNF436, ZNF436-AS1, ZNF438, ZNF441, ZNF451, ZNF460, ZNF460-AS1, ZNF462, ZNF48, ZNF484, ZNF490, ZNF501, ZNF511, ZNF512,
ZNF514, ZNF543, ZNF547, ZNF548, ZNF555, ZNF561, ZNF561-AS1, ZNF565, ZNF579, ZNF580, ZNF581, ZNF582, ZNF582-DT, ZNF585B, ZNF587B, ZNF589, ZNF593, ZNF596, ZNF598, ZNF599, ZNF608, ZNF609, ZNF613, ZNF623, ZNF639,
ZNF646, ZNF668, ZNF669, ZNF674, ZNF674-AS1, ZNF675, ZNF687, ZNF688, ZNF691-DT, ZNF706, ZNF710, ZNF718, ZNF721, ZNF736, ZNF740, ZNF75A, ZNF76, ZNF767P, ZNF768, ZNF77, ZNF773, ZNF777, ZNF778, ZNF778-DT, ZNF780B,
ZNF785, ZNF787, ZNF827, ZNF830, ZNF837, ZNF839, ZNF865, ZNF92, ZNFX1, ZNHIT3, ZNRD2, ZNRF3, ZSCAN12, ZSCAN21, ZSCAN22, ZSCAN29, ZSCAN5A, ZSCAN5A-AS1, ZSCAN9, ZSWIM7, ZSWIM8, ZZEF1
